Disease: neonatal diabetes mellitus with congenital hypothyroidism
Species: Homo sapiens
Database: Rat Genome Database disease ontology annotations
Description: A neonatal diabetes that is characterized by intrauterine growth retardation, hypothyroidism and onset of nonimmune diabetes mellitus within the first few weeks of life, and that has material basis in homozygous or compound heterozygous mutations in the GLIS3 gene on chromosome 9p24.
Identifier: DOID:0060638
Synonyms: NDH; NDH syndrome
Parent terms: is a congenital hypothyroidism; is a autosomal recessive disease; is a neonatal diabetes mellitus
Evidence codes: EXP inferred from experiment; IAGP association of genotype and phenotype; ISS sequence or structural similarity

Genes annotated directly (1):
- GLIS3 (GLIS family zinc finger 3): EXP from CTD; IAGP from ClinVar; IAGP from OMIM; 8 more
